# Absent Radius

Organism: Homo sapiens
Source: Harmonizome dataset DisGeNET Gene-Disease Associations
Set type: disease
Association: gene-disease associations curated from genetic association studies
Measurement: genetic association by data aggregation from genome-wide association and other genetic association studies

Missing radius bone associated with congenital failure of development. (Human Phenotype Ontology, HP_0003974)

Genes (23):
RBM8A, TBX3, ESCO2, SALL4, MAFB, FLNB, FANCA, SF3B4, GLI3, FANCC, FANCD2, FGF10, FGFR3, FGFR2, COL25A1, FANCE, LMBR1, CHN1, FANCB, F10, ZIC3, DONSON, RECQL4

Link: https://www.disgenet.org/browser/0/1/0/C1405984
